conjunctivochalasis
Xenopus tropicalis, Alliance of Genome Resources disease annotations

A conjunctival disease characterized by the presence of excess folds of the conjunctiva located between the globe of the eye and the eye-lid margin.

Identifier: DOID:4250
Parent terms: is a conjunctival disease
Evidence codes: IEA electronic annotation

Associated genes (5):
- LOC100489735 (matrix metalloproteinase-18): marker via orthology, IEA based on MMP3 (Hsa)
- LOC100490385 (glutathione S-transferase P 1): marker via orthology, IEA based on GSTP1 (Hsa)
- LOC100491214 (matrix metalloproteinase-18): marker via orthology, IEA based on MMP3 (Hsa)
- LOC101730710 (glutathione S-transferase P 1): marker via orthology, IEA based on GSTP1 (Hsa)
- mmp9.2 (matrix metallopeptidase 9 gene 2): marker via orthology, IEA based on MMP9 (Hsa)
